negative regulation of epidermal cell differentiation
Bos taurus, Gene Ontology annotations

Any process that stops, prevents, or reduces the frequency, rate or extent of epidermal cell differentiation.

Identifier: GO:0045605
Synonyms: down regulation of epidermal cell differentiation; down-regulation of epidermal cell differentiation; downregulation of epidermal cell differentiation
Parent terms: is a negative regulation of epithelial cell differentiation; is a regulation of epidermal cell differentiation; is a negative regulation of epidermis development
Regulates: negatively regulates epidermal cell differentiation
Child terms with annotated genes: negative regulation of keratinocyte differentiation (3)
Aspect: biological process
Evidence codes: IEA electronic annotation

Genes annotated directly (1):
- DLL1 (delta like canonical Notch ligand 1): involved in, IEA

Further genes annotated to more specific terms (3):
EXTL3, SHOC2, SRSF6
